Organism: Homo sapiens
Source: miEAA, miRTarBase mature

microRNAs (26):
- hsa-miR-766-3p
- hsa-miR-498-5p
- hsa-miR-4530
- hsa-miR-3125
- hsa-miR-545-5p
- hsa-miR-6859-5p
- hsa-miR-4428
- hsa-miR-922
- hsa-miR-374c-5p
- hsa-miR-627-3p
- hsa-miR-149-5p
- hsa-miR-4691-5p
- hsa-miR-1238-3p
- hsa-miR-18a-5p
- hsa-miR-670-3p
- hsa-miR-655-3p
- hsa-miR-338-3p
- hsa-miR-218-5p
- hsa-miR-6792-3p
- hsa-miR-300
- hsa-miR-6749-3p
- hsa-miR-216b-5p
- hsa-miR-3916
- hsa-miR-135b-5p
- hsa-miR-381-3p
- hsa-miR-130b-5p

microRNA set: MID1
